# Rel (Relish)

Organism: Drosophila melanogaster
Source: GTRD 18.06
Method: at least one ChIP-seq meta-cluster of the factor in the promoter, -1000 to +100 bp from the transcription start site

Bound genes (10):
bbg, CG14100, CG43658, CG4586, eIF2Bbeta, lncRNA:CR31044, lncRNA:CR42794, Msr-110, Setd3, Ugalt
